Organism: Homo sapiens
Source: Harmonizome dataset DisGeNET Gene-Disease Associations
Set type: disease
Association: gene-disease associations curated from genetic association studies
Measurement: genetic association by data aggregation from genome-wide association and other genetic association studies

Genes (13):
CRP MPI TNF ATM CD14 PMM2 SELP CDA TMEM11 H2AX IL10 IL6 TTR

Gene set: Severe Malnutrition
Link: https://www.disgenet.org/browser/0/1/0/C0311276
